Organism: Saccharomyces cerevisiae S288C
Source: Gene Ontology annotations
Aspect: biological process
Evidence codes: IMP mutant phenotype

Genes annotated directly (1):
- PET309 (Pet309p): involved in, IMP PMID:7664742

GO term: positive regulation of mitochondrial translational initiation
Any process that activates or increases the frequency, rate or extent of the process preceding formation of the peptide bond between the first two amino acids of a protein in a mitochondrion.
Identifier: GO:0070134
Synonyms: positive regulation of mitochondrial translation initiation
Parent terms: is a positive regulation of translational initiation; is a positive regulation of mitochondrial translation; is a regulation of mitochondrial translational initiation
Regulates: positively regulates mitochondrial translational initiation
